[2Fe-2S] cluster assembly
Homo sapiens, Gene Ontology annotations

The incorporation of two iron atoms and two sulfur atoms into an iron-sulfur cluster.

Identifier: GO:0044571
Synonyms: 2Fe-2S cluster assembly
Parent terms: is a iron-sulfur cluster assembly
Aspect: biological process
Evidence codes: IBA biological aspect of ancestor; IDA direct assay; IEA electronic annotation; IGI genetic interaction

Genes annotated directly (10):
- BOLA2 (bolA family member 2): involved in, IDA PMID:27519415
- FDX2 (ferredoxin 2): involved in, IDA PMID:28001042; IDA PMID:38627381
- FXN (frataxin): involved in, IDA PMID:24971490; IDA PMID:29491838; IDA PMID:29576242; IDA PMID:38627381
- GLRX3 (glutaredoxin 3): involved in, IDA PMID:27519415
- GLRX5 (glutaredoxin 5): involved in, IGI with UniProtKB:Q02784 PMID:23615440
- HSCB (HscB mitochondrial iron-sulfur cluster cochaperone): involved in, IEA; IBA
- ISCU (iron-sulfur cluster assembly enzyme): involved in, IDA PMID:23940031; IDA PMID:24971490; IDA PMID:29576242; IDA PMID:38627381
- LYRM4 (LYR motif containing 4): involved in, IDA PMID:17331979; IDA PMID:31664822
- NDUFAB1 (NADH:ubiquinone oxidoreductase subunit AB1): involved in, IDA PMID:31664822; IDA PMID:38627381
- NFS1 (NFS1 cysteine desulfurase): involved in, IDA PMID:24971490; IDA PMID:31664822; IDA PMID:38627381; IEA
